Organism: Rattus norvegicus
Source: miEAA, miRBase Seed family mature

microRNAs (1):
- rno-miR-3575

microRNA set: CUGCUGG
